# NFKB2 (nuclear factor kappa B subunit 2)

Organism: Homo sapiens
Source: ChEA3 tissue library, innate immunity
Content: genes co-expressed with the factor in samples of this tissue

Co-expressed genes (300):
TRIP10, BCL3, TNIP1, TICAM1, ADORA2A, RELA, SBNO2, ICAM1, ANKLE2, EHD1, TNFAIP8, TNIP2, WTAP, SOD2, TRAF1, SLC2A6, PIM3, PPP3CC, STAT4, RELB, GRAMD1A, ZC3H12A, TNFAIP2, NECTIN2, GPR132,
DNAJB6, ARID5A, PNRC1, MAMLD1, TNIP3, IL4R, SLC25A28, LITAF, ELL, ADA, SMIM3, SCN1B, WI2-1896O14.1, PTGIR, CHMP4B, HLX, DRAM1, TJP2, ARL8B, CCL4, ELOVL7, NINJ1, KMO, STAT5A, SOCS3,
IL15RA, MSC, PTPN1, GMEB2, YRDC, PML, DYRK3, TMEM63B, EPOP, SPHK1, NFKBIB, LACTB, OGFR, RNF19B, FPGS, UBE2Z, MB21D2, B4GALT5, AMPD3, DTX2, NFKBIA, PDSS1, CHST7, SLC41A2, STX5,
SLCO3A1, CANT1, PRPF3, SQOR, RIPK1, HS3ST3B1, SOCS1, ABTB2, AC010980.2, ACOX3, FKRP, MICALL1, COXFA4L3, G0S2, CD274, NFKB1, BCL2A1, IER3, GPAT4, IRAK2, N4BP2L1, CCL3, LRRFIP2, CD40, SLAMF7,
PFKFB3, PHF11, CDC42EP2, SGPP2, CCDC9, PARP12, RBM17, SAV1, MSANTD3, TP53INP2, GBP2, SNN, RP11-465B22.3, MAD2L1BP, IL10, IL15, SRC, IL1RN, TMEM185B, TRAF3IP2, SHFL, ELK1, ABI1, MMP19, C2orf76,
TNFAIP3, KLF9, ZBTB17, HIVEP2, FAM186B, NFKBIE, PLAGL2, NEURL3, TNFSF9, CD44, CYRIA, ELL2, LAMB3, SLCO4A1, SDC4, TDRD7, TRADD, PTGES3P1, SMS, VAV1, STK17A, ZNF598, TSPAN33, SLAMF1, IL7,
TMEM217, NAPA, SMG9, EIF1B, INSIG1, ZBTB42, STK26, DHX58, MAP2K3, FSD1L, ZNF277, RABGEF1, TRIM25, CDKN1A, RNF31, ZNFX1, GADD45B, PLAUR, TLNRD1, BTG3, TNFRSF1B, MOB3C, ZNRF2, GCH1, SPATA2,
PANX1, MOB2, PSTPIP2, STRIP2, CFLAR, GGN, C8orf76, IER5, ADPRS, TTC4, NAMPT, SLC9A8, R3HDM4, PIM1, ACSL1, EMD, PTX3, WBP4, METTL1, SETP9, NOCT, APOL2, CDK9, ST3GAL4, RBM22,
PLK3, ITPKC, PDE4DIP, ZNF513, RHBDF2, IL27, TJAP1, SAP30BP, NIPAL4, PTPN2, RHCG, FLVCR2, ZHX2, CASP4, CTNNBL1, ARFGAP3, GPR137B, CFAP99, CYP7B1, BAG1, SPSB1, KRT8P31, NANS, HELZ2, TRIM26,
CEBPB, RDH14, MAP3K8, CCDC71L, LRRC32, GCKR, LILRB2, MGAT2, TP53BP2, N4BP1, APOL1, USP12, LSS, CC2D1B, HPN, GTF2B, ARHGEF10L, SLC43A3, SPINDOC, ETV3L, PVR, OASL, TRMT44, MARCHF9, RBBP8,
UBE2S, PLGRKT, MED15, LCP2, RIPK2, BIRC2, IFI44, ZFYVE28, URGCP, BATF, BCL2L1, ACOT9, RP11-274B21.3, CLCF1, DUSP2, CYP21A2, PTGS2, RAP2C, DNAAF1, RP11-234B24.6, LRP12, UBE2E1, DCP1A, SSTR2, UBE2D1,
RPSAP50, RHOU, BATF2, CASP5, C1orf21, HES4, RND1, RP11-443P15.2, RP11-574K11.31, RASL11A, COQ10B, ZGPAT, RTP4, NOD1, POMZP3, IKBKG, DYNLT1, TNF, CDCA4, NCS1, MCOLN2, CGAS, ZNRF1, PPP1R15B, DDX60L
